# PD217852

Organism: Homo sapiens
Source: Probes & Drugs

Targets (15):
- HTR2A (5-hydroxytryptamine receptor 2A): biochemical pActivity 5.82
- ALDH1A1 (aldehyde dehydrogenase 1 family member A1): biochemical pActivity 4.5
- HTR2C (5-hydroxytryptamine receptor 2C): biochemical pActivity 5.54
- PTPN11 (protein tyrosine phosphatase non-receptor type 11): biochemical pActivity 5.55
- GAA (alpha glucosidase): biochemical pActivity 4.65
- FTL (ferritin light chain): biochemical pActivity 4.45
- HTR4 (5-hydroxytryptamine receptor 4): biochemical pActivity 6.0
- HTR6 (5-hydroxytryptamine receptor 6): cellular pActivity 6.33
- HTR1A (5-hydroxytryptamine receptor 1A): biochemical pActivity 5.24
- HTT (huntingtin): biochemical pActivity 4.45
- KDM4E (lysine demethylase 4E): biochemical pActivity 4.6
- HTR1B (5-hydroxytryptamine receptor 1B): biochemical pActivity 6.05
- MAPT (microtubule associated protein tau): biochemical pActivity 4.6
- FBXO3 (F-box protein 3): biochemical pActivity 4.75
- RAD52 (RAD52 DNA repair protein): biochemical pActivity 5.34
